Human bocavirus 3: curated Gene Ontology annotations
Source: UniProt-GOA
Evidence codes: ISS sequence or structural similarity

A2-type glycerophospholipase activity (molecular function, GO:0004623)
- VP1 (Minor capsid protein VP1): enables, ISS

ATP hydrolysis activity (molecular function, GO:0016887)
- NS1 (Initiator protein NS1): enables, ISS

host cell cytoplasm (cellular component, GO:0030430)
- VP1: located in, ISS

host cell nucleus (cellular component, GO:0042025)
- VP1: located in, ISS
- NS1: located in, ISS
- NP1 (Non-structural protein NP-1): located in, ISS
